monoatomic anion transmembrane transport
Sus scrofa, Gene Ontology annotations

The process in which a monoatomic anion is transported across a membrane. Monatomic anions (also called simple anions) are negatively charged ions consisting of exactly one atom.

Identifier: GO:0098656
Synonyms: anion transmembrane transport
Parent terms: is a monoatomic anion transport; is a monoatomic ion transmembrane transport
Child terms with annotated genes: chloride transmembrane transport (91); iodide transmembrane transport (1)
Aspect: biological process
Evidence codes: IBA biological aspect of ancestor; IEA electronic annotation

Genes annotated directly (3):
- LRRC8A (leucine rich repeat containing 8 VRAC subunit A): involved in, IBA; IEA
- LRRC8B (leucine rich repeat containing 8 VRAC subunit B): involved in, IBA; IEA
- LRRC8D (leucine rich repeat containing 8 VRAC subunit D): involved in, IBA; IEA

Genes annotated directly: involved in, IEA (19):
A0A8W4FDY7, A0A8W4FG15, CLCN2, GPHRA, LRRC8C, LRRC8E, P2RX5, PANX1, SLC17A3, SLC4A10, SLC4A2, SLC4A3, SLC4A4, SLC4A5, SLC4A7, SLC4A9, VDAC1, VDAC2, VDAC3

Further genes annotated to more specific terms (87):
LOC100152536, SLC12A2, TTYH3, GABRB2, CLIC2, SLC12A8, GABRR3, SLC12A7, SLC26A1, GABRR1, LOC102167784, ANO8, SLC12A4, CLIC6, CLIC3, CLIC4, SLC26A5, SLC12A6, SLC1A1, SLC26A3, BEST4, BEST3, GABRA4, GABRR2, LOC106505329,
SLC26A11, KCNK1, GABRA6, SLC4A1, SLC26A6, GLRA3, CLCA2, CLCN3, GABRA3, GABRE, GABRB3, GABRQ, SLC12A9, SLC5A6, LOC110255845, GABRA5, CLCN7, TTYH2, SLC4A8, SLC26A9, VWF, CLCA4, CLCN4, GABRP, GABRG3,
GABRA1, SLC12A3, SLC26A10, LOC100525376, CFTR, ANO10, SLC26A2, GABRG2, ANO5, GABRB1, CLCN1, SLC6A2, SLC26A8, SLC26A7, SLC12A1, GLRA1, CLCA1, TMC4, TTYH1, GLRB, SLC26A4, SLC12A5, LOC100518860, BEST2, GLRA2,
SLC1A4, GABRG1, CLCNK, CLCC1, CLCN6, LOC100512780, CLCN5, BSND, SLC1A3, BEST1, UCP2, OCA2
